Organism: Bos taurus
Source: Gene Ontology annotations
Aspect: biological process
Evidence codes: IBA biological aspect of ancestor; IEA electronic annotation; ISS sequence or structural similarity

Genes annotated directly (4):
- CD99 (CD99 molecule): involved in, IBA
- CXADR (CXADR Ig-like cell adhesion molecule): involved in, ISS; IBA
- MEGF11 (multiple EGF like domains 11): involved in, IEA
- MIP (major intrinsic protein of lens fiber): involved in, ISS; IEA

Further genes annotated to more specific terms (18):
- CTNNA3 (catenin alpha 3)
- DSC2 (desmocollin 2)
- DSP (desmoplakin)
- ENTPD1 (ectonucleoside triphosphate diphosphohydrolase 1)
- FERMT3 (FERM domain containing kindlin 3)
- FGA (fibrinogen alpha chain)
- FGB (fibrinogen beta chain)
- FGG (fibrinogen gamma chain)
- GATA1 (GATA binding protein 1)
- ITGB3 (integrin subunit beta 3)
- JUP (junction plakoglobin)
- PLEK (pleckstrin)
- PPIA (peptidylprolyl isomerase A)
- SLC6A4 (solute carrier family 6 member 4)
- STXBP3 (syntaxin binding protein 3)
- TUBB1 (tubulin beta 1 class VI)
- TYRO3 (TYRO3 protein tyrosine kinase)
- UBASH3B (ubiquitin associated and SH3 domain containing B)

GO term: homotypic cell-cell adhesion
The attachment of a cell to a second cell of the identical type via adhesion molecules.
Identifier: GO:0034109
Parent terms: is a cell-cell adhesion
Child terms with annotated genes: platelet aggregation (14); cardiac muscle cell-cardiac muscle cell adhesion (4)
